Sarocladium strictum: curated Gene Ontology annotations
Source: UniProt-GOA
Evidence codes: EXP inferred from experiment

extracellular region (cellular component, GO:0005576)
- gluO (Glucooligosaccharide oxidase): located in, EXP PMID:1764476
- AsES (Subtilisin-like serine protease AsES): located in, EXP PMID:23530047
